# atrioventricular valve formation

Organism: Rattus norvegicus
Source: Gene Ontology annotations
Aspect: biological process
Evidence codes: IEA electronic annotation; ISO sequence orthology; ISS sequence or structural similarity

The developmental process pertaining to the initial formation of the atrioventricular valve from unspecified parts. This process begins with the specific processes that contribute to the appearance of the discrete structure and ends when the structural rudiment is recognizable.

Genes annotated directly (4):
- Gata4 (GATA binding protein 4): involved in, IEA; ISO
- Hey1 (hes-related family bHLH transcription factor with YRPW motif 1): involved in, ISO
- Olfm1 (olfactomedin 1): involved in, ISS
- Smad4 (SMAD family member 4): involved in, IEA; ISO

Further genes annotated to more specific terms (5):
- Dchs1 (dachsous cadherin-related 1)
- Zfpm2 (zinc finger protein, multitype 2)
- Hey2 (hes-related family bHLH transcription factor with YRPW motif 2)
- Notch1 (notch receptor 1)
- Zfpm1 (zinc finger protein, multitype 1)

Identifier: GO:0003190
Synonyms: AV valve formation
Parent terms: is a heart valve formation; part of atrioventricular valve morphogenesis
Child terms with annotated genes: mitral valve formation (4); tricuspid valve formation (3)
